Organism: Homo sapiens
Source: miEAA, miRWalk GO mature

microRNAs (36):
hsa-miR-346, hsa-miR-335-5p, hsa-miR-185-5p, hsa-miR-93-5p, hsa-miR-16-5p, hsa-miR-331-3p, hsa-miR-18a-3p, hsa-miR-215-5p, hsa-miR-222-3p, hsa-miR-92a-3p, hsa-miR-221-3p, hsa-miR-1-3p, hsa-miR-615-3p, hsa-miR-26b-5p, hsa-miR-197-3p, hsa-miR-484, hsa-miR-15b-5p, hsa-miR-100-5p, hsa-miR-124-3p, hsa-miR-766-3p, hsa-miR-193b-3p, hsa-miR-96-5p, hsa-miR-598-3p, hsa-miR-92b-3p, hsa-let-7b-5p,
hsa-let-7e-5p, hsa-miR-877-3p, hsa-miR-590-3p, hsa-miR-30a-5p, hsa-miR-7-5p, hsa-miR-192-5p, hsa-miR-27a-3p, hsa-miR-138-5p, hsa-miR-1229-3p, hsa-miR-498-5p, hsa-miR-744-5p

microRNA set: GO0042162 telomeric dna binding
